Organism: Homo sapiens
Source: Enrichr library Rummagene signatures
Set type: gene sets mined from supplementary tables of open-access papers
Resource: https://rummagene.com/

Labelled up (171):
ABCA3 ABCA6 ABCA8 ABLIM3 ACADL ACVRL1 ADAMTSL3 ADARB1 ADCY4 ADH1A ADH1B ADH1C AGR3 AK1 AKAP12 AKAP13 ALDH3B1 ALOX5AP ANGPT1 ANXA11 AOC3 AOX1 AQP1 AQP4 ARHGEF10
ARHGEF17 ARHGEF6 ARRB1 BTNL9 C7 CAB39L CACNA2D2 CADM1 CAT CAV1 CCDC69 CD34 CD93 CDKN1C CFD CLDN18 CLIC5 CORO2B COX7A1 CRIP1 CRIP2 CSF3 CYB5A CYBRD1 CYP4B1
DACH1 DAPK1 DAPK2 DLC1 DOCK4 DPT EDNRA EDNRB EFEMP1 EMCN ENPP4 F8 FABP4 FAM107A FBLN1 FBLN5 FCER1A FGFR4 FHL1 FMO2 FMO5 FOLR1 FOXF1 FOXF2 GATA6
GNG11 GPD1L GPM6B GPX3 GRK5 GSTM1 GSTM5 GYPC HLF HPGD HSD17B6 HYAL1 ID4 IL6ST ITGA8 ITM2A JAM3 KCNK3 KLF9 LIMCH1 LMO2 LMO3 LMO7 LPL LTBP2
MAL MAMDC2 MAOB ME3 MFAP4 MGLL MSLN MUC1 MYADM MYH11 NEDD9 NFIB NPR1 NR3C2 PDE8B PDK4 PDLIM3 PDZRN3 PIP5K1B PKIG PLLP PODXL PON3 PRELP PTPRM
RAMP3 RBPMS RGN RGS5 RHOBTB2 ROR1 RPS6KA2 RRAD S100A4 SASH1 SCNN1B SDC4 SELENBP1 SELP SLC16A5 SLC1A1 SLC39A8 SLC4A4 SLIT2 SMAD7 SOD3 SORBS1 SORBS2 SPTBN1 STARD13
STX11 STX2 STXBP1 SUSD2 SVEP1 TBX2 TEK TGFBR2 TGFBR3 TIE1 TIMP3 TLE2 TMEM125 TMEM47 TRAK2 TSPAN13 VGLL3 VSIG2 VSIG4 WFS1 WIF1

Gene list: PMC9197544-DataSheet1.docx-1-Table S2 The List Of DE-miRNAs And DE-mRNAs Up-Regulated Or Down-Regulated In LUSC 3
Study: PMC9197544
